Gene class: Tissue expression cluster 2: Non-specific - Mixed function
Species: Homo sapiens
Database: Human Protein Atlas

Genes (91):
GPRIN2, HPS4, CYP26B1, PLEKHG5, RGS12, ANO8, TMEM91, CES4A, ELMOD1, NSG1, JAG2, SLC68A1, BAIAP2, ANKK1, VANGL2, CDC42BPG, MBD3, GAS2L1, MMP28, EFNA3, MINK1, EXPH5, HIVEP3, TP73, LRP4,
CAMSAP3, NPAS1, FBXW7, TRIM62, SRGAP2, PLA2G4B, VPS33B, RSPO4, PLCH2, JMJD7, SAPCD1, OTX1, CSNK1E, FGFR3, PAX3, FGF22, KREMEN2, ZNF273, ZNF324, RTN4RL1, PPFIA3, TNPO2, RIN1, MYCBP2, TRIT1,
DLK2, NOTCH1, DBP, PYDC1, DUSP14, HR, BLOC1S3, ITGB4, CELSR2, SPTBN2, VPS26B, ZNF554, ENSG00000255439, KIFC2, PRPF19, MED31, HNRNPUL2, LAMTOR4, AUTS2, KRTAP5-2, TCHP, DGCR2, AP5Z1, FKBPL, TOP6BL,
ESYT3, DNASE1L2, C6orf141, CNTNAP3, SLC16A8, RAB40C, KRTAP5-7, NXPH4, SRGAP2C, EXOSC6, ACP7, TLCD1, EPHB6, FBXO27, PIP5KL1, WNT7B
